Set: oxidoreductase activity, acting on the CH-OH group of donors, NAD or NADP as acceptor (GO:0016616)
Species: Danio rerio
Database: FishEnrichr library GO Molecular Function 2018
Set type: genes annotated to a Gene Ontology molecular function

Genes (58):
dhrs7ca, impdh1b, cbr4, dhrs3b, hsd17b7, dhdh.2, rdh10a, cbr1l, sdr16c5b, me2, me3, dhrs3a, hsd3b7, prxl2b, nsdhl, acat2, rdh20, bdh2, adh8b, hmgcra, hibadhb, dhdh.1, sprb, rdh10b, hsd3b2,
zgc:136493, mdh1ab, cbr1, hibadha, phgdh, mdh1aa, gfus.3, rdh1, impdh1a, zgc:113054, adh8a, gfus.1, sdr42e2, mdh1b, hsd3b1, hpgd, sdr16c5a, zgc:56585, impdh2, glyr1, grhpra, kdsr, dhrs9, LOC101882012, dcxr,
sdr42e1, spra, hmgcrb, ehhadh, grhprb, me1, gfus.2, si:dkey-221h15
